# NCIH2085 LUNG

Organism: Homo sapiens
Source: Enrichr library Cancer Cell Line Encyclopedia
Set type: genes highly expressed in a cancer cell line relative to other lines
Resource: https://portals.broadinstitute.org/ccle/home

Genes (114):
- PKD1L2 (polycystin 1 like 2 (gene/pseudogene))
- MMP9 (matrix metallopeptidase 9)
- L1TD1 (LINE1 type transposase domain containing 1)
- TREML1 (triggering receptor expressed on myeloid cells like 1)
- TNNT2 (troponin T2, cardiac type)
- PXDNL (peroxidasin like)
- CYP7B1 (cytochrome P450 family 7 subfamily B member 1)
- CPO (carboxypeptidase O)
- BANF2 (BANF family member 2)
- PCDHGC4 (protocadherin gamma subfamily C, 4)
- FOXP3 (forkhead box P3)
- JPH2 (junctophilin 2)
- HSD3B1 (hydroxy-delta-5-steroid dehydrogenase, 3 beta- and steroid delta-isomerase 1)
- KCNA7 (potassium voltage-gated channel subfamily A member 7)
- CALHM3 (calcium homeostasis modulator 3)
- SELE (selectin E)
- LINC00901 (long independently transcribed non-coding RNA 901)
- OR2K2 (olfactory receptor family 2 subfamily K member 2)
- CCK (cholecystokinin)
- WNT6 (Wnt family member 6)
- HYAL4 (hyaluronidase 4)
- ALPP (alkaline phosphatase, placental)
- PSG5 (pregnancy specific beta-1-glycoprotein 5)
- LLGL1 (LLGL scribble cell polarity complex component 1)
- TSPAN2 (tetraspanin 2)
- HCRTR2 (hypocretin receptor 2)
- LOC100652861
- MYO16 (myosin XVI)
- ACHE (acetylcholinesterase (Yt blood group))
- LPIN3 (lipin 3)
- LOC284950 (uncharacterized LOC284950)
- ACTA1 (actin alpha 1, skeletal muscle)
- CD300LD-AS1 (CD300LD antisense RNA 1)
- PEG3-AS1 (PEG3 antisense RNA 1)
- LINC00687 (long independently transcribed non-coding RNA 687)
- DDI1 (DDI proteasomal shuttling factor 1)
- TINCR (TINCR ubiquitin domain containing)
- MGAT5B (alpha-1,6-mannosylglycoprotein 6-beta-N-acetylglucosaminyltransferase B)
- C4BPB (complement component 4 binding protein beta)
- UTF1 (undifferentiated embryonic cell transcription factor 1)
- KPLCE (KPRP N-terminal and LCE C-terminal like protein)
- MATN1 (matrilin 1)
- PDGFRL (platelet derived growth factor receptor like)
- LOC100287813
- CTAGE11P (CTAGE family member 11, pseudogene)
- LOC100505983
- LINC00312 (long independently transcribed non-coding RNA 312)
- WDR62 (WD repeat domain 62)
- DUSP21 (dual specificity phosphatase 21)
- PLD5 (phospholipase D family member 5)
- ZNF334 (zinc finger protein 334)
- LOC284294
- PLA2G7 (phospholipase A2 group VII)
- ADAMTSL4 (ADAMTS like 4)
- NT5C1A (5'-nucleotidase, cytosolic IA)
- FLVCR2 (FLVCR choline and putative heme transporter 2)
- TTTY14 (testis expressed transcript, Y-linked 14)
- C1QTNF7 (C1q and TNF related 7)
- SLC18A3 (solute carrier family 18 member A3)
- ODAPH (odontogenesis associated phosphoprotein)
- PSG9 (pregnancy specific beta-1-glycoprotein 9)
- PRPS1L1 (phosphoribosyl pyrophosphate synthetase 1 like 1)
- SERPING1 (serpin family G member 1)
- LOC285375
- CDK15 (cyclin dependent kinase 15)
- TRAJ28 (T cell receptor alpha joining 28)
- SLC12A9 (solute carrier family 12 member 9)
- PRDM6 (PR/SET domain 6)
- FAM187B (family with sequence similarity 187 member B)
- LOC643650
- LOC100506559
- KANK4 (KN motif and ankyrin repeat domains 4)
- KISS1 (KiSS-1 metastasis suppressor)
- DKFZp434L192 (uncharacterized protein DKFZp434L192)
- CCL8 (C-C motif chemokine ligand 8)
- RBPJL (recombination signal binding protein for immunoglobulin kappa J region like)
- LOC285768
- GJD2 (gap junction protein delta 2)
- LIPJ (lipase family member J)
- LELP1 (late cornified envelope like proline rich 1)
- GABBR2 (gamma-aminobutyric acid type B receptor subunit 2)
- LOC100506930
- PP14571
- CLDN6 (claudin 6)
- CLXN (calaxin)
- NOG (noggin)
- SLC7A4 (solute carrier family 7 member 4)
- SLC1A6 (solute carrier family 1 member 6)
- GJA5 (gap junction protein alpha 5)
- LOC285423
- C8orf58 (chromosome 8 open reading frame 58)
- SMCO3 (single-pass membrane protein with coiled-coil domains 3)
- PLA2R1 (phospholipase A2 receptor 1)
- NALCN (sodium leak channel, non-selective)
- PSG4 (pregnancy specific beta-1-glycoprotein 4)
- FSCB (fibrous sheath CABYR binding protein)
- SLC1A3 (solute carrier family 1 member 3)
- OR2W1 (olfactory receptor family 2 subfamily W member 1)
- NPPB (natriuretic peptide B)
- SLC27A6 (solute carrier family 27 member 6)
- CCDC89 (coiled-coil domain containing 89)
- XK (X-linked Kx blood group antigen, Kell and VPS13A binding protein)
- PCDHA5 (protocadherin alpha 5)
- IGHV3-73 (immunoglobulin heavy variable 3-73)
- ADRA2B (adrenoceptor alpha 2B)
- SUN5 (Sad1 and UNC84 domain containing 5)
- TAC3 (tachykinin precursor 3)
- OR5P3 (olfactory receptor family 5 subfamily P member 3)
- SLC2A11 (solute carrier family 2 member 11)
- PRR30 (proline rich 30)
- NEURL1 (neuralized E3 ubiquitin protein ligase 1)
- DRC11 (dynein regulatory complex subunit 11)
- LOC100507629
- ZP2 (zona pellucida glycoprotein 2)
